Organism: Rattus norvegicus
Source: Alliance of Genome Resources disease annotations
Evidence codes: IEA electronic annotation

Associated genes (1):
- Sipa1l3 (signal-induced proliferation-associated 1 like 3): implicated via orthology, IEA based on SIPA1L3 (Hsa)

Disease: cataract 45
A cataract that has material basis in homozygous mutation in the SIPA1L3 gene on chromosome 19q13.
Identifier: DOID:0110262
Synonyms: CTRCT45
Parent terms: is a autosomal recessive disease; is a cataract
